Cell type: Muscle cells, Kidney
Species: Mus musculus
Database: singleCellBase
Subtypes: Vascular smooth muscle cells
Papers: Single-Cell Profiling Reveals Sex, Lineage, and Regional Diversity in the Mouse Kidney
Tissue: Kidney

Markers, PMID 31689386 (1):
- Cnn1 (calponin 1)
